Organism: Homo sapiens
Source: singleCellBase
Tissue: Muscle

Markers, PMID 31708437 (5):
- CD69 (CD69 molecule)
- ITGA1 (integrin subunit alpha 1)
- MYADM (myeloid associated differentiation marker)
- XCL2 (X-C motif chemokine ligand 2)
- ZNF683 (zinc finger protein 683)

Cell type: Trm cells, Muscle
Papers: Clonally Expanded T Cells Reveal Immunogenicity of Rhabdoid Tumors
